Gene set: PMC8339716-EMBR-22-e51902-s006.xlsx-BioGrid-The Unique Interactors Of AURKA Derived From BioGRID AURKA
Species: Homo sapiens
Database: Enrichr library Rummagene kinases
Study: PMC8339716
Set type: gene sets mined from supplementary tables of open-access papers
Resource: https://rummagene.com/

Genes (410):
AATF, ABCB7, AHCTF1, AKT1, ALDH1A1, AMER1, ANGPTL4, APEX1, APP, ARFGAP1, ARHGEF2, ARL2, ARPC1B, ARPC2, ASCC1, ATAD3A, ATAD3B, ATAD3C, ATRX, ATXN10, AUNIP, AURKA, AURKAIP1, AURKB, BARD1,
BCL2L1, BCL2L11, BEX1, BEX2, BIRC5, BRAF, BRCA1, BTK, BTRC, CALCOCO1, CALU, CBX3, CCND2, CCNE1, CDC20, CDC25B, CDC37, CDH13, CDKN2A, CELA2A, CELA2B, CENPA, CENPE, CENPK, CEP128,
CEP192, CEP295, CEP55, CHFR, CHMP5, CHUK, CLASP2, CNOT12, CNOT2, CNOT7, CNOT8, CNOT9, CNTROB, COPA, COPRS, COPS4, CPAP, CPEB1, CSN2, CSNK2A1, CSNK2A3, CTCFL, CTNNB1, CTNNBL1, CTNND1,
CTPS1, CUL3, DAB2, DACH1, DCAF7, DDB1, DDX5, DHX9, DICER1, DKK3, DLGAP5, DNAAF8, E2F4, EEF1A1, EEF1A1P5, EEF1A2, EEF2, EFTUD2, EGLN3, EHMT2, ELOF1, EMC1, ENTR1, EPHA2, EPRS1,
EPS15, EPS15L1, EPSTI1, ERBB2, ERRFI1, ESR1, ESS2, EZR, FAF1, FAM131B, FANCA, FBN2, FBXL7, FBXO30, FBXW7, FEZ1, FOXF1, FOXP1, FTH1, FTL, FUS, FZR1, GADD45A, GAPVD1, GMNN,
GSK3B, GTF2E1, GTF3C2, GTF3C4, HARS2, HAUS8, HDAC2, HDAC6, HEATR5B, HIF1A, HMMR, HNRNPA1, HNRNPA1L2, HNRNPA1L3, HNRNPA2B1, HNRNPD, HNRNPF, HNRNPK, HNRNPU, HSP90AA1, HSP90AA4P, HSP90AB1, HSP90AB3P, HSPA1A, HSPA2,
HSPA5, HSPA8, HSPA9, HSPD1, IARS1, IGF2BP1, IGF2BP3, IKBKB, IKBKG, ILF2, ILF3, INCENP, IRS4, ITPKC, KHDRBS2, KIF11, KIF15, KIF16B, KIF2A, KIF2C, KIRREL2, KLF4, KLHL18, KLK5, KLRG2,
LARP1, LARP7, LATS2, LBHD1, LDHB, LIG1, LIMD1, LIMK1, LRPPRC, LYPD3, LYZ, MAP2K3, MAP3K5, MAP9, MAPK6, MAPRE1, MAPRE2, MAPRE3, MATR3, MBD3, MBTPS2, MCRS1, MDM2, MECR, MED16,
MED26, MFAP4, MNDA, MRPL16, MRPL24, MRPL28, MRPS22, MRPS35, MTA3, MTMR3, MTMR4, MTMR7, MYCL, MYCLP1, MYCN, MYT1, MYT1L, NAT1, NAT2, NCOR2, NDC80, NEDD1, NEDD9, NF2, NFKB1,
NFKBIA, NFXL1, NIN, NKX1-1, NME1, NPM1, NSD2, NUCLEOLIN, NUF2, NUMA1, OSBPL3, OSBPL6, OTUB1, OTUD7B, PAK5, PARP10, PASK, PAX4, PCMT1, PDCD6, PDGFRA, PDLIM2, PEAK1, PFKM, PITRM1,
PLA2G10, PLK1, PLK3, PMF1, PMF1-BGLAP, PML, PNISR, POU4F3, POU6F1, PPP1CA, PPP1CB, PPP1CC, PPP6C, PPP6R2, PPP6R3, PRKCSH, PRKN, PRRC2C, PSEN2, PSMA1, PSMA5, PSMA6, PSMB5, PSMB7, PSMC3IP,
PSRC1, PTP4A3, PTPA, PTPN23, PTPN5, PTPRD, PTTG1, PTTG2, PTTG3P, PUM2, PYHIN1, RAB10, RALA, RANBP3, RAPGEF6, RASSF1, REL, RELA, RELCH, REST, RIC3, RIOK1, RPIA, RPL11, RPL12,
RPL22, RPL23, RPL27, RPL30, RPL38, RPLP0, RPLP0P6, RPLP2, RPS10, RPS11, RPS14, RPS16, RPS19, RPS27, RPS3, RPS3A, RPS4X, RPS5, S100A14, SCGB3A1, SCYL1, SEC61G, SETD2, SH3GL1, SIN3B,
SIRT2, SIRT7, SIX3, SKP1, SMC2, SNW1, SNX18, SNX9, SOD2, SORL1, SOX18, SOX30, SOX4, SPICE1, SRC, SREBF2, SRFBP1, SRP9, SRPK1, SRPK2, SSRP1, STAT2, STK11, SUPT20H, SWT1,
SYNRG, TACC1, TACC3, TAF9, TARBP2, TARS1, TBX10, TCERG1, TCF3, TCHP, TCOF1, TEAD2, TFAP2A, TFAP2B, THRSP, TLK1, TLK2, TNRC6C, TP53, TP73, TPX2, TRIM28, TRRAP, TSC1, TTC4,
TTLL4, TUBA1C, TUBB, TUBB4B, TUBG1, TWIST1, UBA1, UBA2, UBB, UBE2C, UBE2I, UBE2L3, UBE2L5, UBE2N, UBE2NL, UBTF, UQCC2, USP2, USP21, USP47, USP9X, VHL, WAPL, WDR35, WDR62,
WIF1, XPO1, YBX1, YY1, ZFHX3, ZKSCAN2, ZMYM1, ZNF598, ZNRD2, ZSWIM8
